Organism: Homo sapiens
Source: Gene Ontology annotations
Aspect: molecular function
Evidence codes: EXP inferred from experiment; IBA biological aspect of ancestor; IEA electronic annotation; ISS sequence or structural similarity; TAS traceable author statement

Genes annotated directly (4):
- GCK (glucokinase): enables, EXP PMID:7742312; IBA; IEA
- HK1 (hexokinase 1): enables, EXP PMID:13681085; EXP PMID:14191428; ISS; IBA; 1 more
- HK3 (hexokinase 3): enables, IBA
- POMK (protein O-mannose kinase): enables, TAS

GO term: mannokinase activity
Catalysis of the reaction: ATP + D-mannose = ADP + D-mannose 6-phosphate.
Identifier: GO:0019158
Parent terms: is a hexokinase activity
